Gene set: ADJUVANT
Species: Homo sapiens
Database: Harmonizome dataset DGIdb Drug Targets 2026
Link: https://dgidb.org/results?searchType=drug&searchTerms=ADJUVANT
Set type: drug
Association: protein-drug associations by data aggregation and curation
Measurement: association by data aggregation

Genes (15):
STRAP, CCL3, SHBG, DPYD, MLANA, IL1R1, NOP2, HMGB1, TLR4, EPCAM, CYP2E1, MGMT, CYP1B1, NOS1, ERBB2
